Organism: Caenorhabditis elegans
Source: WormEnrichr library Phenotypes WormBase 2018
Set type: genes associated with a phenotype

Genes (9):
- abi-1 (SH3 domain-containing protein)
- adn-1
- adn-2
- exc-7 (RRM domain-containing protein)
- gck-3 (Germinal center kinase 3)
- mau-2 (Maternal uncoordinated protein 2)
- mig-10 (Abnormal cell migration protein 10)
- pat-3 (Integrin beta pat-3)
- wnk-1 (Serine/threonine-protein kinase WNK)

Set: excretory canal short WBPhenotype:0000574
